Organism: Caenorhabditis elegans
Source: WormEnrichr library GO Biological Process GeneRIF Predicted zscore
Set type: genes predicted for the term from their co-expression with genes already linked to it

Genes (200):
tol-1, tnt-3, F11D5.1, F26F12.4, C34C12.6, F35D2.3, ceh-48, eva-1, hbl-1, Y119C1B.10, magu-4, ttbk-7, insc-1, copb-2, cyk-7, cap-1, tag-273, srlf-15, egal-1, max-2, gtbp-1, R06A10.5, dnj-20, spk-1, Y44A6D.3,
C07D10.1, lron-9, picc-1, F43B10.1, unc-95, cey-1, set-19, cdh-9, mig-18, mig-6, R04B5.6, dnj-24, hsp-25, R06A10.4, dim-1, W05F2.3, ptp-4A2, tag-275, pat-9, oma-2, B0393.7, C13F10.1, ztf-27, ztf-30, zfp-1,
mrpl-17, hlb-1, somi-1, bgal-1, rab-11.1, laf-1, ncl-1, arx-2, rgl-1, ceh-58, snf-1, F13A2.5, R07G3.8, sgt-1, sel-11, tbce-1, nsy-4, T23B3.2, T11G6.4, daf-19, gei-15, clc-5, T07E3.3, Y47D9A.1, unc-115,
noah-2, chts-1, csnk-1, rhgf-2, aqp-2, F44D12.2, Y38H6C.16, egl-13, F36D4.5, spe-39, nlf-1, rin-1, T14B1.1, mlp-1, hsp-12.1, rnf-121, smp-1, apl-1, csk-1, hpo-19, ldb-1, pup-2, F38E9.1, alg-1, F13H10.5,
hpo-28, nhr-43, B0353.1, rilp-1, rml-1, cest-16, nhr-91, C48E7.1, unc-120, F41C3.11, gei-13, mbk-2, rrc-1, T22F3.2, nmy-1, mrpl-34, vps-32.1, rab-1, lron-12, osg-1, C11E4.6, trx-1, twk-18, unc-112, ftt-2,
ptr-10, C33D9.6, jmjd-3.1, toca-1, ZK829.9, cdc-42, tsp-20, T18D3.6, ifa-3, tfg-1, mab-31, ZK829.7, tni-1, deb-1, ajm-1, ark-1, uba-5, F11E6.8, praf-3, ima-3, str-214, cog-1, mtcl-1, dyf-7, apb-1,
let-92, mlc-5, fbxo-11.2, rab-5, F46G11.4, R09F10.8, cas-1, atf-2, C09F5.1, noca-2, M01B12.4, trap-3, ZC449.5, chtb-1, inf-1, pdi-3, Y69E1A.5, B0507.2, nab-1, pat-4, cpn-2, Y52B11A.3, elp-1, F46F11.8, pqn-73,
unc-60, pxf-1, dpy-10, C26B9.6, copd-1, let-526, tsp-11, ephx-1, dlg-1, rho-1, aat-1, tsp-17, sqst-1, unc-97, sup-12, T15B12.1, aff-1, nmt-1, F57B1.6, mdh-2, F42H10.3, gid-2, unc-96, adm-2, cutl-28

Gene list: actin filament depolymerization (GO:0030042)
